Gene list: regulation of osteoblast differentiation
Species: Homo sapiens
Database: Harmonizome dataset GO Biological Process Annotations 2015
Description: Any process that modulates the frequency, rate or extent of osteoblast differentiation. (Gene Ontology, GO_0045667)
Link: http://amigo.geneontology.org/amigo/term/GO:0045667
Set type: biological process

Genes (106):
- ACVR1 (activin A receptor type 1)
- ACVR2A (activin A receptor type 2A)
- ACVR2B (activin A receptor type 2B)
- APC (APC regulator of Wnt signaling pathway)
- AREG (amphiregulin)
- ATP6AP1 (ATPase H+ transporting accessory protein 1)
- ATRAID (all-trans retinoic acid induced differentiation factor)
- AXIN2 (axin 2)
- BMP2 (bone morphogenetic protein 2)
- BMP4 (bone morphogenetic protein 4)
- BMP6 (bone morphogenetic protein 6)
- BMP7 (bone morphogenetic protein 7)
- BMPR1A (bone morphogenetic protein receptor type 1A)
- BMPR1B (bone morphogenetic protein receptor type 1B)
- BMPR2 (bone morphogenetic protein receptor type 2)
- CCN1 (cellular communication network factor 1)
- CD276 (CD276 molecule)
- CDK6 (cyclin dependent kinase 6)
- CEBPA (CCAAT enhancer binding protein alpha)
- CEBPB (CCAAT enhancer binding protein beta)
- CHRD (chordin)
- CITED1 (Cbp/p300 interacting transactivator with ED-rich tail 1)
- CLIC1 (CLIC family member 1)
- CTHRC1 (collagen triple helix repeat containing 1)
- CTNNB1 (catenin beta 1)
- CTNNBIP1 (catenin beta interacting protein 1)
- DDR2 (discoidin domain receptor tyrosine kinase 2)
- DDX5 (DEAD-box helicase 5)
- DLX5 (distal-less homeobox 5)
- ESRRA (estrogen related receptor alpha)
- FAM20C (FAM20C golgi associated secretory pathway kinase)
- FBN2 (fibrillin 2)
- FGF23 (fibroblast growth factor 23)
- FGFR2 (fibroblast growth factor receptor 2)
- GDF2 (growth differentiation factor 2)
- GJA1 (gap junction protein alpha 1)
- GLI3 (GLI family zinc finger 3)
- GNAS (GNAS complex locus)
- HAND2 (heart and neural crest derivatives expressed 2)
- HDAC4 (histone deacetylase 4)
- HDAC5 (histone deacetylase 5)
- HDAC7 (histone deacetylase 7)
- HEMGN (hemogen)
- HEY1 (hes related family bHLH transcription factor with YRPW motif 1)
- HGF (hepatocyte growth factor)
- HOXA2 (homeobox A2)
- ID1 (inhibitor of DNA binding 1)
- ID2 (inhibitor of DNA binding 2)
- ID3 (inhibitor of DNA binding 3)
- ID4 (inhibitor of DNA binding 4)
- IFITM1 (interferon induced transmembrane protein 1)
- IGF1 (insulin like growth factor 1)
- IGFBP5 (insulin like growth factor binding protein 5)
- IL6 (interleukin 6)
- IL6R (interleukin 6 receptor)
- IL6ST (interleukin 6 cytokine family signal transducer)
- ILK (integrin linked kinase)
- JAG1 (jagged canonical Notch ligand 1)
- JUND (JunD proto-oncogene, AP-1 transcription factor subunit)
- LIMD1 (LIM domain containing 1)
- LRP5 (LDL receptor related protein 5)
- LTF (lactotransferrin)
- MEF2C (myocyte enhancer factor 2C)
- MEN1 (menin 1)
- MSX2 (msh homeobox 2)
- NBR1 (NBR1 autophagy cargo receptor)
- NELL1 (neural EGFL like 1)
- NOCT (nocturnin)
- NOG (noggin)
- NOTCH1 (notch receptor 1)
- NPNT (nephronectin)
- NPPC (natriuretic peptide C)
- OSTN (osteocrin)
- PDLIM7 (PDZ and LIM domain 7)
- PIAS2 (protein inhibitor of activated STAT 2)
- PRKACA (protein kinase cAMP-activated catalytic subunit alpha)
- PRKD1 (protein kinase D1)
- PTCH1 (patched 1)
- PTK2 (protein tyrosine kinase 2)
- RASSF2 (Ras association domain family member 2)
- RIOX1 (ribosomal oxygenase 1)
- RUNX2 (RUNX family transcription factor 2)
- SEMA4D (semaphorin 4D)
- SFRP1 (secreted frizzled related protein 1)
- SFRP2 (secreted frizzled related protein 2)
- SKI (SKI proto-oncogene)
- SMAD1 (SMAD family member 1)
- SMAD3 (SMAD family member 3)
- SMAD5 (SMAD family member 5)
- SMOC1 (SPARC related modular calcium binding 1)
- SNAI2 (snail family transcriptional repressor 2)
- SOX11 (SRY-box transcription factor 11)
- SOX2 (SRY-box transcription factor 2)
- SUCO (SUN domain containing ossification factor)
- SUFU (SUFU negative regulator of hedgehog signaling)
- TNF (tumor necrosis factor)
- TOB1 (transducer of ERBB2, 1)
- TP63 (tumor protein p63)
- TWIST1 (twist family bHLH transcription factor 1)
- TWIST2 (twist family bHLH transcription factor 2)
- TWSG1 (twisted gastrulation BMP signaling modulator 1)
- UCMA (upper zone of growth plate and cartilage matrix associated)
- WNT10B (Wnt family member 10B)
- WNT4 (Wnt family member 4)
- WNT7B (Wnt family member 7B)
- ZHX3 (zinc fingers and homeoboxes 3)
